Organism: Homo sapiens
Source: Probes & Drugs

Targets (4):
- PDE4A (phosphodiesterase 4A): biochemical pActivity 6.95
- PDE4B (phosphodiesterase 4B): biochemical pActivity 7.51; cellular pActivity 7.51
- PDE4C (phosphodiesterase 4C): biochemical pActivity 6.79
- PDE4D (phosphodiesterase 4D): biochemical pActivity 7.33; cellular pActivity 7.33

Compound: FCPR03
